Organism: Mus musculus
Source: Gene Ontology annotations
Aspect: biological process
Evidence codes: IEA electronic annotation; ISO sequence orthology

Genes annotated directly (1):
- Rpl13a (ribosomal protein L13A): involved in, IEA; ISO

GO term: negative regulation of formation of translation preinitiation complex
Any process that stops, prevents or reduces the frequency, rate or extent of formation of translation preinitiation complex.
Identifier: GO:1901194
Synonyms: down regulation of formation of translation pre-initiation complex; down regulation of formation of translation preinitiation complex; down regulation of translation preinitiation complex assembly; down-regulation of formation of translation pre-initiation complex; down-regulation of formation of translation preinitiation complex; down-regulation of translation preinitiation complex assembly
Parent terms: is a negative regulation of protein-containing complex assembly; is a regulation of formation of translation preinitiation complex; is a negative regulation of cytoplasmic translational initiation
Regulates: negatively regulates formation of translation preinitiation complex
